TG(18:2(9Z,12Z)/20:1(11Z)/22:6(4Z,7Z,10Z,13Z,16Z,19Z))
Homo sapiens, Harmonizome dataset HMDB Metabolites of Enzymes

Link: http://www.hmdb.ca/metabolites/HMDB52574
Set type: metabolite
Association: protein-metabolite associations by manual literature curation
Measurement: association by literature curation

Genes (34):
APOB, APOA4, PNPLA3, CETP, DGAT1, DGAT2, LIPE, PLB1, P4HB, LIPF, LIPG, APOA1, CES1, PNLIPRP2, MOGAT3, MOGAT2, LIPC, MGLL, LPL, PNLIPRP1, PNPLA4, APOA5, MOGAT1, LIPA, CPT1B,
CPT2, PNLIP, APOE, APOC3, MTTP, SLC27A1, CPT1A, CEL, CD36
